Glycinergic acs, Muller glia
Mus musculus, singleCellBase

Papers: Gene regulatory networks controlling vertebrate retinal regeneration
Tissue: Muller glia

Markers, PMID 33004674 (2):
Slc6a9, Slc6a5
